# Frontotemporal hypertrichosis

Organism: Homo sapiens
Source: Human Phenotype Ontology gene annotations

Excessive, increased hair growth located in the region of the forehead and temple.

Genes with this phenotype in their diseases (1):
- ALG9 (ALG9 alpha-1,2-mannosyltransferase): Gillessen-Kaesbach-Nishimura syndrome (OMIM:263210)

Identifier: HP:0032313
Parent terms: is a Facial hypertrichosis
